Transcription factor: MEF2C (myocyte enhancer factor 2C)
Species: Homo sapiens
Database: ChEA3, Enrichr query co-occurrence library
Content: the 300 genes that most often appear with the factor in gene lists submitted for enrichment analysis

Co-occurring genes (297):
TCF7L2, EGR1, ZEB2, FOS, NCOA3, SERPINB8, BHLHE40, JUN, TXNIP, ETS1, VIM, DLEC1, PXDN, PIK3R1, DUSP6, CELF2, RGS2, ID2, SPARC, CDKN1A, SGK1, VCAN, CXCR4, DDR2, SATB1,
DPYSL2, PTP4A3, CCND2, NRP1, PRKCB, GSN, CD44, ANXA1, NFIB, THBS1, EBF1, HDAC9, CD74, TGFBR2, NFIA, ACTA2, KLF4, CD36, TGFBI, PKN1, NR3C1, DUSP12, ITPR1, FN1, BCL2,
MAF, MBNL1, MAFB, AURKB, CCND1, KCTD12, TIMP3, RHOB, BCL11A, IGFBP5, DAB2, DCLK1, RASGRP3, SOX4, APP, PLK2, MEIS1, ZBTB20, COL3A1, PTGS2, BTG2, LGALS1, PRNP, APOE, CXXC1,
GUCY1A1, COL1A1, ATP1B1, TPM1, CDK6, ABCA1, MYC, MEF2A, GAS7, SMIM29, RORA, MARCKS, CLU, LPAR1, HOOK2, ARID5B, EDNRB, ENC1, SERPINE2, PDE4B, KLF6, SORL1, ITM2C, FYN, PLPPR3,
GNG2, DDIT4, CCN2, IGFBP3, NREP, IGF1, CADM1, BASP1, COL4A1, GNPDA1, MEIS2, ARHGDIB, IL6ST, PLPP3, PDGFRA, CAV1, CITED2, FLI1, DCN, TRAF3, ZFP36L1, IGFBP7, CAVIN2, SORBS2, CFH,
CXCL10, TSC22D3, PBX1, S1PR1, BCL6, LEF1, ZEB1, RGS4, FBN1, ID3, SELENOP, COL1A2, CXCL12, HOOK1, PDPK1, TNC, ANGPT1, SYNE1, FOXP1, TIMP2, COL5A2, MYLK, LRIG1, ENPP2, JUNB,
PCDH7, NRIP1, RGL1, ZFP36, NR4A2, DPYSL3, KLF9, EPHA4, S100A4, CTDSP2, LMO2, PALLD, PXMP2, LPL, ANK2, ATF3, NR4A1, MRTFA, IFITM3, CACNA2D1, GJA1, PCDHB16, IGFBP4, NELL2, TGFB2,
RUNX1, RFTN1, KLF2, LAPTM5, ITGA6, PKIA, ANK1, CD200, GNG11, PTPRC, ELMO1, ABLIM1, NFKBIA, PRDM1, TNS1, ALCAM, LIFR, EGR2, CCL2, STAT1, AHNAK, ITGA4, PSD3, SLIT2, EMP1,
HMGCS1, SPARCL1, ARL4C, BTG1, MGLL, EPAS1, DOCK10, HHAT, AKAP12, TRPS1, PLCB1, SULF2, EFNB2, SLC8A1, LDB2, MAP1B, CKB, MLF2, GASK1B, ETV1, SYT1, NIBAN1, NUAK1, SMAD3, RIPOR2,
LYN, SNCA, FLRT2, AP1S2, NDRG1, PRICKLE1, ALDH1A1, IGF1R, CD93, CDH11, STMN1, TNS3, INPP4B, ST8SIA4, KIT, HSPB1, CYRIA, ATXN1, PDE4D, JAG1, ACTB, PTEN, ADD3, CDC42EP3, PHLDA1,
TINAGL1, FGFR1, SERPINF1, CTSS, ADGRL2, GATD3, SMARCA2, CSF1R, SLC2A3, NR2F2, MYH10, NR2F1, MYCBP2, PRSS23, NCALD, ATP8A1, KCNMA1, RASSF2, PRKACB, GNAS, CTSC, NCAM1, TOX4, PTN, ANXA2,
MSN, TSC22D1, CAMK2D, ATP2B4, LIMCH1, CYP1B1, GLUL, B2M, SPTBN1, CA2, TGFBR3, ITM2A, MMP2, RGS5, CCN1, CADPS2, IRF8, SLC38A1, PRKAR2B, SLC40A1, TFPI, ANK3
